# regulation of macrophage apoptotic process

Organism: Homo sapiens
Source: Harmonizome dataset GO Biological Process Annotations 2015
Set type: biological process

Any process that modulates the frequency, rate or extent of macrophage apoptotic process. (Gene Ontology, GO_2000109)

Genes (8):
CCL5, CDKN2A, IRF7, MEF2C, NOD2, SELENOS, SIRT1, TCP1

Link: http://amigo.geneontology.org/amigo/term/GO:2000109
